PMC6547541-13059 2019 1713 MOESM2 ESM.xlsx-Betw DN-Unnamed 27
Homo sapiens, Enrichr library Rummagene signatures

Study: PMC6547541
Set type: gene sets mined from supplementary tables of open-access papers
Resource: https://rummagene.com/

Labelled down (271):
MMP2, PRLR, RALA, RASD1, FHL3, SAP18, POLR2H, MCM3, IRF7, MTA2, RBPMS2, SHROOM3, SAFB, RUVBL2, RHOG, RBM14-RBM4, REL, HIF1A, USP11, ESRRA, DDX12P, FEV, NFE2L2, RAB27A, SOD2,
SLC12A7, IRF5, TAF11, NPNT, MATR3, SDF4, NCOA4, DDX5, UBA7, RAB6A, TP53INP2, RPS23, GHSR, SMAD6, SNURF, POLD4, HCFC1, HIRA, PTPN9, SIGMAR1, SELENOT, IGF2, PGD, PRSS3, ETHE1,
IARS1, SMARCA4, MECP2, NME2, TRIM26, TADA3, MAGED2, HNRNPR, PIWIL2, NR1H2, NUP88, POLDIP3, NOSTRIN, PSMD7, SFRP5, TRPV4, RNF144A, NSG2, NFKB2, TCIRG1, WDR1, TRIM9, HEYL, CTNNBIP1, SMARCB1,
TCF3, HEPACAM2, LMO4, NUP85, H1-2, IRAK1, SLC4A2, PARP10, SMARCC1, F2RL1, PRKAR1A, TMEM45B, MECR, TTLL3, CAST, TMEM203, HEXIM1, HNRNPCL2, SRCAP, SLC22A16, SYNPO, PIH1D1, KHSRP, MNT, ZNF524,
INPPL1, DNM2, POLR2A, GTF2IRD1, MYO1C, PIP4P2, PBX1, NFKBIB, PKHD1, POU6F2, ZNF593, RELA, MYBBP1A, PSMB10, NUCLEOLIN, TAGLN3, SNX6, PRSS2, RAB11B, ETS1, SEMA3E, CLCN6, SCRT2, OLFM1, TBL1Y,
PRSS3P2, SKP1, SNRNP70, SAFB2, PTRH2, PIM1, MPZL1, E2F1, SMG5, SYT13, EGLN2, PRSS1, MKNK2, PRKRA, MYD88, NR5A2, RBM15B, WDR87, MAP3K5, MORF4L2, TGIF2, SRSF9, SSU72, RAB6D, MED1,
ZC3H12A, SPPL3, WWC1, SPOP, MSX2, YAP1, DVL3, SRPK1, RPS2, ERBB2, ESR1, SMO, TRIM32, ZNF444, PAWR, TXNL1, DDX11, LEPR, SSB, JUN, HMGA1, LMNA, KCNH1, SLC9A1, EIF4H,
TUBB4A, EXOSC5, CDC6, NSD3, ZNF710, ERH, CDC37, SIRT7, COMMD7, MMP11, HNRNPCL4, XRCC6, PINK1, HAP1, KCNS3, ENC1, PTPN22, TAPBP, CTHRC1, YWHAQ, ITGB6, PRDM16, PSMD3, PIEZO1, MICAL2,
INSM1, CCT2, USP16, RUNX1, KCNA3, ERG, PRRC2A, NME1-NME2, CX3CL1, SIX2, SNRPN, SFPQ, PIGS, HNRNPCL1, LSM14A, PSMD2, PROSER1, TANK, SREBF2, ZNF704, LAMA2, OVOL1, CIC, TICAM1, NAALADL2,
RAB6C, SRSF8, RTF1, RBM39, PIR, TRIM25, HNRNPAB, PLA2G10, GATA2, HAMP, TBL1X, RAB2A, RALY, TGIF1, SMAD1, TAF6, LDHA, EIF4G1, MUC1, POLD1, GRB2, NR1H4, GLO1, SNCA, WDR5,
MED31, ZNF592, DDX11L8, PLCB4, TRIM31, NEK4, HGS, MAF1, MED12, GGNBP2, SLC6A17, NEUROD1, NFYC, HNRNPC, S1PR3, THOC5, CDH13, RBM14, TNIP1, NME2P1, PRRX1
